Organism: Homo sapiens
Source: TransmiR v3, ChIP-seq

Level 1: binding at a predicted promoter (9):
hsa-mir-10396a, hsa-mir-12119, hsa-mir-1304, hsa-mir-3128, hsa-mir-3648-2, hsa-mir-4706, hsa-mir-6073, hsa-mir-6736, hsa-mir-6859-2

Level 2: binding at a promoter supported by high-throughput data (17):
hsa-mir-320b-2, hsa-mir-1343, hsa-mir-1909, hsa-mir-199a-2, hsa-mir-1278, hsa-mir-3942, hsa-mir-214, hsa-mir-3192, hsa-mir-3152, hsa-mir-186, hsa-mir-4786, hsa-mir-3130-2, hsa-mir-3691, hsa-mir-943, hsa-mir-4263, hsa-mir-5089, hsa-mir-1248

Transcription factor: HMGB2 (high mobility group box 2)
